Organism: Danio rerio
Source: Alliance of Genome Resources curated wild-type expression
Aspect: zebrafish anatomy
Further genes annotated only to more specific terms: 1262

Genes expressed here (28):
- crestin (crestin): (Pharyngula:Prim-15, RNA in situ) PMID:15731351
- htr1aa (5-hydroxytryptamine receptor 1A a): (Hatching:Long-pec, RNA in situ) PMID:27703173; (Pharyngula:Prim-25, RNA in situ) PMID:27703173; 1 more
- ywhag1 (3-monooxygenase/tryptophan 5-monooxygenase activation protein, gamma polypeptide 1): (Pharyngula:High-pec, RNA in situ); (Hatching:Long-pec, RNA in situ)
- pafah1b1a (platelet-activating factor acetylhydrolase 1b, regulatory subunit 1a): (Pharyngula:Prim-5, RNA in situ) PMID:19822223
- pafah1b1b (platelet-activating factor acetylhydrolase 1b, regulatory subunit 1b): (Pharyngula:Prim-5, RNA in situ) PMID:19822223
- mbpa (myelin basic protein a): (Larval:Protruding-mouth, RNA in situ) PMID:20178782; (Larval:Day 5, RNA in situ) PMID:30399334; 10 more
- dkk3a (dickkopf WNT signaling pathway inhibitor 3a): (Larval:Protruding-mouth, RNA in situ) PMID:21889616
- syn2b (synapsin IIb): (Larval:Protruding-mouth, RNA in situ) PMID:25239370
- mapk8ip3 (mitogen-activated protein kinase 8 interacting protein 3): (Hatching:Long-pec, RNA in situ) PMID:23468645
- adgrb1a (adhesion G protein-coupled receptor B1a): (Pharyngula:Prim-25, RNA in situ)
- snap25a (synaptosome associated protein 25a): (Larval:Protruding-mouth, RNA in situ); (Hatching:Long-pec, RNA in situ)
- tuba1c (tubulin, alpha 1c): (Hatching:Long-pec, RNA in situ)
- sst1.1 (somatostatin 1, tandem duplicate 1): (Hatching:Long-pec, RNA in situ); (Pharyngula:Prim-25, RNA in situ)
- glud1a (glutamate dehydrogenase 1a): (Pharyngula:Prim-25, RNA in situ); (Pharyngula:Prim-15, RNA in situ)
- scn8aa (sodium channel, voltage gated, type VIII, alpha subunit a): (Hatching:Long-pec, RNA in situ) PMID:20225246
- galnt17 (polypeptide N-acetylgalactosaminyltransferase 17): (Pharyngula:Prim-5, RNA in situ) PMID:25026003
- stum (stum, mechanosensory transduction mediator homolog): (Pharyngula:Prim-5, RNA in situ)
- mbpb (myelin basic protein b): (Larval:Day 5, RNA in situ) PMID:24040667
- foxd3 (forkhead box D3): (Pharyngula:Prim-15, RNA in situ) PMID:16839543
- ntrk2a (neurotrophic tyrosine kinase, receptor, type 2a): (Larval:Day 6, RNA in situ) PMID:7781913
- unc119b (unc-119 lipid binding chaperone B): (Larval:Day 4, immunohistochemistry) PMID:15593328
- dbh (dopamine beta-hydroxylase (dopamine beta-monooxygenase)): (Hatching:Long-pec, RNA in situ) PMID:17013879
- gnao1a (G protein subunit alpha o1a): (Pharyngula:Prim-5, RNA in situ)
- ngly1 (N-glycanase 1): (Larval:Day 6, RNA in situ) PMID:35769264
- gapdhs (glyceraldehyde-3-phosphate dehydrogenase, spermatogenic): (Pharyngula:High-pec, RNA in situ); (Hatching:Long-pec, RNA in situ)
- sox10 (SRY-box transcription factor 10): (Pharyngula:Prim-5, RNA in situ) PMID:15731351; (Larval:Protruding-mouth, RNA in situ) PMID:18160645
- olfm1a (olfactomedin 1a): (Segmentation:20-25 somites, RNA in situ) PMID:17681890
- l1cama (L1 cell adhesion molecule, paralog a): (Pharyngula:Prim-5, RNA in situ)

Structure: peripheral nervous system
Nervous structures including ganglia outside of the central nervous system.
Identifier: ZFA:0000142
Synonyms: pns
Parent terms: is a nervous system
Child terms with annotated genes: lateral line system (829); ganglion (702); epibranchial placode (18); immature Schwann cell (3); spinal nerve (3); myelinating Schwann cell (8)
